Organism: Rattus norvegicus
Source: miEAA, GO Annotations indirect mature

microRNAs (3):
- rno-miR-124-3p
- rno-miR-17-5p
- rno-miR-98-5p

microRNA set: signaling adaptor activity (GO:0035591)
